Organism: Drosophila melanogaster
Source: TransmiR v3, ChIP-seq

Level 1: binding at a predicted promoter (1):
dme-mir-10404

Transcription factor: Cdk12 (Cyclin-dependent kinase 12)
